Gene set: PMC6941881-mmc4.xlsx-IR Only Down DEGs-List Of DEGs That Are Downregulated Upon PRMT5 KD Only In IR Cells INSR
Species: Homo sapiens
Database: Enrichr library Rummagene kinases
Study: PMC6941881
Set type: gene sets mined from supplementary tables of open-access papers
Resource: https://rummagene.com/

Genes (536):
ABCD1, ABRACL, ACADS, ACP2, ACVR1, ADAMTSL4, ADGRD1, ADPRHL1, ADRA2A, ADSS1, AGA, AGPAT2, AIFM2, AIP, ALDH2, ALDH5A1, ALOXE3, ALX4, ANGPT2, ANLN, APBA1, APBB1, APCDD1, APOBEC3B, APOBEC3D,
APOBEC3F, APOBEC3G, APOBEC3H, APOD, APOLD1, ARHGAP11A, ARHGEF39, ARHGEF40, ARRDC2, ARSG, ASF1B, ASIC1, ASPM, ATAD2, AURKA, AURKB, AZGP1, B4GALNT1, BBOF1, BCL2, BIRC5, BLVRB, BMAL2, BRCA1, BRCA2,
BRIP1, BUB1, BUB1B, BUB3, CADPS2, CAPN5, CARHSP1, CBX7, CCDC163, CCDC167, CCDC18, CCDC28A, CCNA2, CCNB1, CCNB2, CD274, CD82, CDC20, CDC25B, CDC25C, CDC6, CDC7, CDCA2, CDCA3, CDCA5,
CDCA7, CDCA8, CDK1, CDK17, CDKN2A, CDKN2C, CDKN3, CDT1, CENPA, CENPE, CENPF, CENPI, CENPK, CENPL, CENPN, CENPO, CENPQ, CENPU, CENPW, CEP128, CEP152, CEP55, CEP57L1, CFAP184, CFAP20DC,
CGNL1, CHAF1B, CHPT1, CHST14, CIDEB, CIP2A, CIT, CKAP2L, CKS1B, CLMN, CNKSR3, CNPPD1, CNTNAP2, COMMD4, COPRS, COQ10A, COX5B, CPNE2, CREB3L4, CSPG5, CTSF, CTSL, CTSV, CWF19L2, CXCL12,
DENND6B, DEPDC1, DEPDC1B, DGAT1, DIAPH3, DLGAP5, DNAAF11, DNAJC4, DNASE2B, DOK1, DONSON, DPH2, DPYSL4, DSCC1, DSN1, DUSP9, DUT, DYNC2I2, DYNC2LI1, ECT2, EEIG2, EFCC1, EFNB3, EFS, EIF4EBP1,
EIF4EBP3, ELF4, EME1, EMP2, ENKD1, ENOX1, ENPP1, ENTPD7, ENTREP2, EPM2A, ERCC6L, ESCO2, ESPL1, EXO1, EXOSC8, EZH2, FAHD2A, FAHD2B, FAM117A, FAM241B, FAM8A1, FANCA, FANCE, FANCG, FANCI,
FBXO16, FBXO5, FBXO6, FEN1, FERMT2, FKBP10, FOXM1, FRK, FRMPD3, FSIP1, FUOM, GAL, GAS2L3, GATA6, GBA1, GDPD5, GGH, GGT1, GGT2P, GGT3P, GGTLC1, GGTLC2, GGTLC3, GINS3, GLB1L,
GLB1L2, GLYCTK, GMNN, GNAZ, GPC3, GPR143, GPR161, GPR37, GPRC5B, GPSM2, GRN, GSDMD, GTSE1, H2BC11, HASPIN, HAUS4, HAX1, HDDC2, HEBP1, HEG1, HELLS, HID1, HIRIP3, HJURP, HMGB2,
HMGCS2, HMMR, HSD3B7, HSPA12A, HTRA1, ICA1L, IFI35, IFTAP, IGSF3, IKBIP, IL1RAP, INCENP, ING2, INHBB, IQGAP3, ITGB5, ITM2C, JUND, KCNH2, KHDRBS3, KIF11, KIF14, KIF15, KIF18A, KIF18B,
KIF20A, KIF20B, KIF22, KIF23, KIF24, KIF2C, KIF4A, KIF4B, KIFC1, KLHDC9, KNL1, LDAH, LGI2, LHPP, LIN9, LOX, LPAR2, LRRC3, LRRC46, LRRC75B, LRRCC1, LRRK1, LRTOMT, LTBP1, LY6E,
LYNX1, LYNX1-SLURP2, LYRM9, MACROD1, MAD2L1, MAJIN, MANEAL, MAP2K6, MAPK8IP1, MAST1, MCM6, MDC1, MDH1B, MDK, MEA1, MELK, MGLL, MINK1, MIS18BP1, MKI67, MLXIPL, MMS22L, MND1, MNS1, MOK,
MORN3, MR1, MTFR2, MTUS1, MXD3, MYBL1, MYBL2, MYBPC1, MYDGF, MYRF, MZT2A, MZT2B, NAB1, NCAPG, NCAPG2, NCAPH, NCEH1, NDC80, NEIL3, NEK11, NEK2, NEMP2, NEURL1B, NFATC1, NMU,
NR2C2AP, NT5M, NUDT8, NUF2, NUP62CL, NUSAP1, NXPH4, OAS3, ODAD4, OIP5, OPRK1, OR2B6, ORC6, OSMR, PADI2, PAG1, PAK1, PAM, PAQR4, PBK, PBX3, PCBD1, PCBP4, PCDH1, PCDHGB2,
PDE6D, PDGFRL, PDIA2, PDXDC1, PDXDC2P, PEA15, PHLPP1, PIERCE1, PIF1, PIGZ, PIMREG, PJVK, PKIB, PKMYT1, PLA1A, PLCD1, PLK1, PLK4, PLP2, PLXDC2, PNMA3, POC1A, POLD3, POLE2, POLE3,
POLQ, PPIF, PPP1R18, PPP1R3D, PPP1R3F, PRC1, PRIM1, PRIM2, PRR11, PRR16, PRSS23, PRXL2A, PSRC1, PTPN3, PTPRE, PTRHD1, PTTG1, PTTG2, PTTG3P, PUDP, PYGL, RAB32, RABAC1, RACGAP1, RAD51,
RAD51AP1, RAD51D, RANBP3L, RBL1, RCN3, RDH12, RECQL, REEP4, RIMS3, RIMS4, RNASEH2A, RNASEH2B, RNF187, ROBO3, RPA3, RPL10L, RRAGD, RRM2, RTKN2, RTN4R, RUMY1, RUMY2, RUMY3, RUMY4, RUSC2,
SACK1D, SCAMP5, SCPEP1, SDSL, SELL, SEMA3B, SFT2D3, SGO1, SGO2, SGSM1, SH3BP5, SHCBP1, SIAH2, SIMC1, SKA1, SKA2, SKA3, SLC29A1, SLC29A4, SLC4A3, SLC6A11, SMAP1, SMARCD3, SMC2, SMC4,
SMIM10, SMIM10L2A, SMIM10L2B, SNRNP25, SNTA1, SNX7, SORT1, SPAG5, SPC24, SPC25, SPDL1, STIL, STMN1, STUM, STXBP6, SYNGR1, TACC3, TBL1X, TBL1Y, TCF19, TCTN2, TDRD7, TESC, TFAP2C, TICRR,
TLCD2, TMEM106C, TMEM154, TMEM198, TMEM231, TMEM25, TMEM258, TMEM268, TMOD1, TMPO, TMSB10, TMSB15A, TOMT, TONSL, TOP2A, TPD52L1, TPX2, TRAIP, TRIM62, TROAP, TTC39A, TTC7A, TTC9, TTI1, TTK,
TTLL1, TUBA1A, TUBA1B, TWIST1, UACA, UAP1L1, UBE2C, UBL7, UGT8, ULBP1, ULBP2, ULBP3, UMAD1, UPP1, URB2, USP51, VLDLR, VWF, WBP2, WDHD1, WDPCP, WDR62, WDR76, WDR77, WDSUB1,
WEE1, WFS1, WWOX, WWTR1, XKR9, ZG16B, ZNF365, ZNF493, ZNF600, ZSCAN18, ZWINT
